Organism: Bos taurus
Source: Gene Ontology annotations
Aspect: biological process
Evidence codes: IBA biological aspect of ancestor; IEA electronic annotation; ISS sequence or structural similarity

Genes annotated directly (6):
- CCNA2 (cyclin A2): involved in, IEA; ISS
- CDC25A: involved in, IBA; IEA
- CDK1 (cyclin dependent kinase 1): involved in, ISS; IBA
- KDM8 (lysine demethylase 8): involved in, IEA; ISS
- PLK1 (polo like kinase 1): involved in, ISS; IEA
- TPD52L1 (TPD52 like 1): involved in, IBA; IEA

Genes annotated directly: involved in, IBA (7):
- CDK10 (cyclin dependent kinase 10)
- NEK2 (NIMA related kinase 2)
- CDK4 (cyclin dependent kinase 4)
- CDC25C
- CDK6 (cyclin dependent kinase 6)
- CDK2 (cyclin dependent kinase 2)
- G3MX00

Genes annotated directly: involved in, IEA (8):
USH1C, FBXL7, NES, LATS1, CHEK2, FOXM1, BRSK2, UBE2A

Genes annotated directly: involved in, ISS (5):
MASTL BIRC5 ARPP19 ENSA FBXL15

GO term: G2/M transition of mitotic cell cycle
The mitotic cell cycle transition by which a cell in G2 commits to M phase. The process begins when the kinase activity of M cyclin/CDK complex reaches a threshold high enough for the cell cycle to proceed. This is accomplished by activating a positive feedback loop that results in the accumulation of unphosphorylated and active M cyclin/CDK complex.
Identifier: GO:0000086
Synonyms: mitotic G2/M transition
Parent terms: is a mitotic cell cycle phase transition; is a cell cycle G2/M phase transition
